PMC7789593-13059 2020 2213 MOESM4 ESM.xlsx-Table S3-Table S3 Expression Changes In AP1-complex Components Upon JunD Knockdown JUN
Homo sapiens, Enrichr library Rummagene transcription factors

Study: PMC7789593
Set type: gene sets mined from supplementary tables of open-access papers
Resource: https://rummagene.com/

Genes (10):
ATF5, ATF6B, ATF7, BATF, FOS, FOSL1, JUN, JUNB, JUND, MAFG
